microRNA: gga-miR-16-5p
Species: Gallus gallus
Database: miRDB v6.0
Method: targets predicted by MirTarget, scored from 50 to 100; a score above 80 is most likely real

Predicted targets, score 80 to 90 (274):
AAR2, ADAMTS5, ADAMTS6, ADARB2, ADCY5, ADPRHL1, ADRB2, AGO1, ANKRD10, ANLN, ARHGAP19, ARHGAP20, ARHGAP25, ARHGAP39L, ARL3, ARMH4, ARPC5L, ARPP19, BAIAP2, BCL7A, BTF3, C1GALT1, C1QL1, CALM1, CAPN9,
CAPZA2, CCDC43, CCNYL1, CCR7, CCSAP, CD8A, CDC37L1, CDR2, CEBPZ, CELF6, CGAS, CHAC1, CHMP5, CLIC5, CLNS1A, CLOCK, CMPK1, CNKSR2, CNNM2, COBLL1, COLQ, CPD, CPEB2, CREBRF, CRH,
CRYM, CSMD2, CTDSPL, CTNNAL1, CUL2, DAB1, DAGLA, DCAF12L2, DCAF4L2, DLL4, DMXL1, DNAJC16, DNAJC19, DNAJC6, DOCK11, DOCK7, DUSP7, DYNLT3, EDA, EED, EIF4E3, EPCAM, EZH1, FAM199X, FAM217B,
FAM81A, FNIP2, G0S2, GAS2L3, GCN1, GDE1, GK2, GRIA3, GRM7, H6PD, HAGH, HAPSTR1, HDAC1, HEPHL1, HIC2, HIPK3, HNMT, HSPA4L, IARS, ICA1, IFFO2, IL2RB, IL31RA, IL33R, IMPAD1,
INSR, IST1, ITGBL1, KALRN, KCNA6, KCNJ2, KCTD20, KCTD7, KLHDC8A, KLHL18, KPNA3, KRT75L2, LIN28B, LIPT2, LOC101748913, LOC107051846, LOC121106448, LOC418927, LOC422442, LRIG1, MAGI3, MAN1A2, MAP1LC3A, MAPK8, MAT1A,
MCM3AP, MED26, MEOX2, MOB3B, MPZL2, MTHFR, MTOR, MVB12B, MYEF2, MYLK, MYO5A, MYRIP, N4BP1, NANP, NATD1, NEBL, NEXMIF, NFATC2, NKD1, NKX2-1, NOC4L, NOS1, NPY5R, NT5DC3, NTNG2,
NUDT4, NUP50, OPRL1, OSBPL3, PABIR2, PASD1, PCSK1, PDCD5, PDPK1, PDYN, PELI2, PEX11A, PHF19, PHKA1, PHKA2, PI4K2B, PIK3R1, PIM1, PLA2G15, PLA2G4B, PLCE1, PLEKHB2, PLXNA2, PNISR, PPM1H,
PPM1K, PPM1L, PRDM4, PRKCZ, PTGFR, QKI, RAB11B, RAB23, RAB32, RAB9A, RAB9B, RAI14, RAP2A, RAPGEF6, RARB, RBM6, RCBTB2, RECQL5, RERG, RESF1, RGS8, RGS9, RIOK3, RNASE6, RNF111,
RORA, RPAIN, RPS6KA3, RRN3, RSPO1, SACK1F, SARNP, SCRG1, SDF4, SELENOI, SELENOO, SEMA6D, SERPINB2, SHKBP1, SIAH1, SLC25A42, SLC35B1, SLC40A1, SLC45A3, SLC4A4, SLC6A11, SMNDC1, SMURF2, SMYD3, SNRK,
SNX24, SNX8, SOCS6, SREK1, SRPRA, SSH2, SSR1, ST3GAL2, STK39, STXBP5, SYNE3, SYT14, TAB3, TBL1XR1, TCAIM, TEDC1, TMEM181, TMPRSS3, TNFAIP3, TNFRSF13B, TOLLIP, TP53INP2, TPD52L2, TRAF6, TRIM23,
TROVE2, TSC22D2, TSPAN17, TTC39B, UBN2, UHMK1, USP12, WSB1, WWP1, XK, XKR4, YARS, YWHAH, YWHAQ, ZBTB46, ZC3HC1, ZCCHC24, ZDHHC21, ZDHHC23, ZER1, ZMAT3, ZNF280D, ZNF292, ZNF652

Predicted targets, score 90 to 100 (212):
NEDD4, NOL4L, BTRC, IRS4, DLL1, SUCO, TLK1, SMAD7B, EPHA5, DPP9, FGF7, PAK3, COL12A1, TBPL1, RNF43, USP25, GFER, STRADB, CAPN7, NUFIP2, ADAMTS3, EMC2, E2F3, PLXNA1, NEMP1,
MBNL2, TMEM55A, KANK1, TCEB1, KIF21A, TMTC2, ENTREP1, SMURF1, MFN2, SLC12A2, SYNRG, IPO7, ALS2L, ABL2, SEC24A, PTPN14, GPR63, RNF216, LGI2, SCAF11, CCL19, CHRNA5, CEP85L, TGFBR3, AAMDC,
ZFYVE28A, LYN, NF1, PRKAR2A, RELN, KIAA1958, STXBP3, EXPH5, RND1, RNF34, JAG1, TMC7, LRRTM1, TTPA, ANKS1A, UBXN7, CHCHD3, UBR3, BICD1, KPNA6, ACSL3, SALL3, SGK1, CNOT6L, JAKMIP3,
ERLIN2, WEE1, ZCCHC6, ZBTB43, WIPI2, HELZ, STOX2, ATP6V1B2, KIF5C, PTPRR, SLIT2, IGDCC3, DGKQ, LRRC32, CHIC1, DPP8, ATP13A3, ZNRF2, VAT1, PAPPA, KIF1B, KIAA0930, PAFAH1B1, PLPP1, RASSF8,
SVEP1, ARHGAP5, HLF, LOC419409, CAMSAP1, UBASH3B, PPP2R5C, MYO1E, NAGPA, UHRF1BP1, IGSF9B, LSM11, DNMT3B, GPAT3, TOMM34, TMEM120B, AP1M1, GEN1, CPEB3, LYPLA2, ZCCHC2, SLC12A7, TENM2, TTC39A, PCDH17,
POU2F1, ONECUT2, KL, FOXK1, NBEAL1, SKI, AVL9, SPRY4, BAALC, UBE4B, RUBCN, PHC3, RAD51B, SESN1, MOB4, USP15, ADRA2C, ATG4B, LURAP1L, ANKRD26, SYNGAP1, SMAD7, STC1, ATXN2, DDX3X,
PTPN3, CDCA4, PHF13, CNTNAP1, CHD2, MTMR3, MIEF1, CCNE1, USP3, CHMP2B, MSMO1, USP42, C1orf21, NXPE3, ADAT1, CSDE1, HVCN1, PCDH9, ULK1, ACBD5, CCDC85C, CACUL1, IHH, SIK1, FEZ2,
DPH3P1, SHROOM2, NSMF, RAB40B, FAM78A, PPM1E, SNX16, BTAF1, DCLK1, ZFHX4, PLPP3, XKR6, TFDP2, PICALM, FANCI, USPL1, RIMKLB, ETNK1, RICTOR, FBXW7, SLC25A37, PTDSS1, CCNJL, TRMT9B, SLC4A8,
SOS2, HGF, MB21D2, ZFR2, CDK17, RNF10, ZNF367, BRD1, AKT3, RECK, SALL1, PISD

Transcript models since retired from RefSeq, score 80 or more (279):
XM_415108, XM_015294839, XM_015283011, XM_415178, XM_415651, XM_015276394, XM_004949588, XM_015300399, XM_015282888, XM_015281040, XM_015275300, XM_015291135, XM_015281043, XM_415406, XM_004940501, XM_004939910, XM_015282885, XM_015294195, XM_015277284, XM_004940617, XM_015282887, XM_421964, XM_415304, XM_015280065, XM_015299075,
XM_015278496, XM_015299634, XM_015296519, XM_015299073, XM_015277124, XM_015284730, XM_015291988, XM_015281833, XM_004947452, XM_015277329, XM_015286387, XM_015282793, XM_015294352, XM_015291942, XM_015292118, XM_015290860, XM_004934761, XM_015272814, XM_015284212, XM_015275298, XM_015291139, XM_004940500, XM_015282881, XM_015285289, XM_015291146,
XM_015275926, XM_015290856, XM_424684, XM_015299079, XM_015280066, XM_015292248, XM_015282884, XM_015281029, XM_015290450, XM_004940506, XM_015291945, XM_004942673, XM_015283749, XM_015282883, XM_015299078, XM_015287487, XM_004937725, XM_015281819, XM_015276555, XM_015278708, XM_015292784, XM_420892, XM_015284939, XM_004940601, XM_015300127,
XM_015275281, XM_015291937, XM_015294874, XM_015296321, XM_015291515, XM_015288813, XM_015277937, XM_015284938, XM_004937723, XM_015274392, XM_015294250, XM_015288705, XM_015294840, XM_015293823, XM_015283855, XM_015291781, XM_015277945, XM_015290456, XM_015281936, XM_015292386, XM_015291145, XM_015290451, XM_416715, XM_015282882, XM_015276519,
XM_015274431, XM_015276556, XM_015294376, XM_015281364, XM_004939911, XM_015275797, XM_004940502, XM_015285434, XM_015274382, XM_015290266, XM_015284829, XM_015282794, XM_015300400, XM_425086, XM_015281838, XM_015291130, XM_001234658, XM_015276873, XM_015276619, XM_015299635, XM_015300200, XM_015291136, XM_015278953, XM_015284554, XM_015281048,
XM_015287486, XM_015274443, XM_015300476, XM_015279660, XM_015291143, XM_015291943, XM_004935338, XM_015301620, XM_001235392, XM_015291944, XM_015288794, XM_015279063, XM_015280718, XM_004940505, XM_015278160, XM_015276393, XM_004937731, XM_015282891, XM_015290453, XM_015294841, XM_015281935, XM_015300384, XM_015291134, XM_015287273, XM_015291132,
XM_015283859, XM_015297239, XM_015291947, XM_015276553, XM_015284514, XM_015299072, XM_015299023, XM_015282886, XM_015280742, XM_015294842, XM_015283382, XM_418290, XM_015291128, XM_015279757, XM_015284942, XM_015291941, XM_015281836, XM_015281061, XM_015284940, XM_015275800, XM_015289957, XM_015291129, XM_015275283, XM_015285288, XM_004934760,
XM_015301124, XM_015283854, XM_004934455, XM_015299636, XM_422773, XM_015279663, XM_015274401, XM_015274411, XM_015300475, XM_015278388, XM_015277328, XM_015291986, XM_015288805, XM_015282892, XM_420182, XM_015296153, XM_004937283, XM_015289832, XM_004940510, XM_015300478, XM_015287489, XM_015277630, XM_015275297, XM_004942746, XM_015283984,
XM_015295324, XM_015286513, XM_015275798, XM_015290855, XM_015291140, XM_015283860, XM_015287475, XM_015290428, XM_015297713, XM_004937722, XM_015291127, XM_004935339, XM_015278922, XM_419698, XM_015290457, XM_015277123, XM_015276399, XM_015290455, XM_015299077, XM_015286386, XM_015290857, XM_015288439, XM_015281900, XM_003642463, XM_015288799,
XM_015283857, XM_015284941, XM_015290427, XM_015290449, XM_015274407, XM_015292610, XM_004947756, XM_015283863, XM_015302242, XM_015281831, XM_015300124, XM_015281832, XM_015290375, XM_015284937, XM_015290433, XM_015282815, XM_015289011, XM_015300383, XM_015280698, XM_015294193, XM_015274440, XM_015281898, XM_015282890, XM_015292067, XM_015284398,
XM_004941065, XM_015274436, XM_015274425, XM_015294875, XM_015291728, XM_015294314, XM_015278444, XM_004947757, XM_426268, XM_004940602, XM_015290861, XM_015282889, XM_015290822, XM_004939917, XM_015294199, XM_415936, XM_015280746, XM_015291940, XM_015274385, XM_004941554, XM_015289410, XM_015282814, XM_015274396, XM_015291131, XM_004937284,
XM_416008, XM_004937533, XM_015280738, XM_015300479
